Organism: Homo sapiens
Source: MSigDB 2026.2.Hs, Human Phenotype Ontology

Members (11):
AARS1, DHPS, FGFR2, GTF3C3, IARS2, KDM2B, LRP2, MDH1, NAA10, PUS7, SOX4

Set: HP_INFRA_ORBITAL_CREASE
Infra-orbital crease. Skin crease extending from below the inner canthus laterally along the malar process of the maxilla and zygoma. [PMID:19125427]
Exact source: HP:0100876
